GO term: CMG complex
Species: Macaca mulatta
Database: Gene Ontology annotations
Description: A protein complex that contains the GINS complex, Cdc45p, and the heterohexameric MCM complex, and that is involved in unwinding DNA during replication.
Identifier: GO:0071162
Synonyms: unwindosome
Parent terms: is a DNA replication preinitiation complex; part of nuclear chromosome
Aspect: cellular component
Evidence codes: IBA biological aspect of ancestor; IEA electronic annotation

Genes annotated directly (1):
- GINS1 (GINS complex subunit 1): part of, IBA

Genes annotated directly: part of, IEA (10):
CDC45, GINS2, MCM5, MCM2, MCM7, GINS4, MCM3, MCM4, GINS3, MCM6
